Organism: Xenopus laevis
Source: Alliance of Genome Resources disease annotations
Evidence codes: IEA electronic annotation

Associated genes (2):
- bcor.L (BCL6 corepressor L homeolog): implicated via orthology, IEA based on BCOR (Hsa)
- bcor.S (BCL6 corepressor S homeolog): implicated via orthology, IEA based on BCOR (Hsa)

Disease: syndromic microphthalmia 2
A syndromic microphthalmia characterized by ocular defects including microphthalmia, microcornea, and congentital cataract; facial dysmorphism including septate nasal cartilage with high nasal bridge; congenital heart defects, most commonly a septal defect; and dental anomalies, most commonly persistent primary teeth and radiculomegaly that has material basis in mutation in the BCL6 corepressor gene on chromosome Xp11.
Identifier: DOID:0111809
Synonyms: ANOP2; cataract-microphthalmia-radiculomegaly-cardiac septal defect syndrome; cataracts, microphthalmia, radiculomegaly and septal heart defects; MAA2; Marashi Gorlin syndrome; MCOPS2
Parent terms: is a X-linked dominant disease; is a syndromic microphthalmia; is a heart septal defect; is a cataract
